positive regulation of epithelium regeneration (GO:1905043)
Mus musculus, miEAA, GO Annotations indirect mature

microRNAs (15):
mmu-miR-30a-5p mmu-miR-599 mmu-miR-30d-5p mmu-miR-224-5p mmu-miR-320-3p mmu-miR-1943-5p mmu-miR-125b-2-3p mmu-miR-3470b mmu-miR-30c-5p mmu-miR-30b-5p mmu-miR-384-5p mmu-miR-1894-3p mmu-miR-1970 mmu-miR-875-3p mmu-miR-30e-5p
